Gene set: RELL1
Species: Homo sapiens
Database: Enrichr library BioPlex 2017
Set type: proteins that physically interact with the named protein or belong to its complex
Resource: http://bioplex.hms.harvard.edu/

Genes (11):
CERS2, RABL3, KDSR, TCAF2, OXSR1, STK39, TH, MGAT1, ATP5F1B, SNX18, CTNNA3
